Fibroblasts, Decidua
Homo sapiens, singleCellBase

Papers: Single-cell RNA sequencing reveals heterogeneity and differential expression of decidual tissues during the peripartum period
Tissue: Decidua

Markers, PMID 33300223 (3):
- COL1A1 (collagen type I alpha 1 chain)
- COL1A2 (collagen type I alpha 2 chain)
- COL3A1 (collagen type III alpha 1 chain)
